O-acyl-L-carnitine transmembrane transport
Caenorhabditis elegans, Gene Ontology annotations

The process in which O-acyl-L-carnitine is transported across a membrane.

Identifier: GO:1902616
Synonyms: O-acylcarnitine transmembrane transport
Parent terms: is a quaternary ammonium group transport; is a transmembrane transport
Aspect: biological process
Evidence codes: IEA electronic annotation

Genes annotated directly (1):
- dif-1 (Protein dif-1): involved in, IEA
